Organism: Mus musculus
Source: Enrichr library KEGG 2019 Mouse
Set type: genes taking part in a curated pathway
Resource: https://www.kegg.jp/

Genes (37):
- 4930438A08Rik (RIKEN cDNA 4930438A08 gene)
- Abat (4-aminobutyrate aminotransferase)
- Adsl (adenylosuccinate lyase)
- ADSS
- Adss1 (adenylosuccinate synthase 1)
- Agxt (alanine-glyoxylate aminotransferase)
- Agxt2 (alanine-glyoxylate aminotransferase 2)
- Aldh4a1 (aldehyde dehydrogenase 4 family, member A1)
- Aldh5a1 (aldhehyde dehydrogenase family 5, subfamily A1)
- Asl (argininosuccinate lyase)
- Asns (asparagine synthetase)
- Aspa (aspartoacylase)
- Ass1 (argininosuccinate synthetase 1)
- Cad (carbamoyl-phosphate synthetase 2, aspartate transcarbamylase, and dihydroorotase)
- Cps1 (carbamoyl-phosphate synthetase 1)
- Ddo (D-aspartate oxidase)
- Gpt (glutamic pyruvic transaminase, soluble)
- Folh1 (folate hydrolase 1)
- Gad1 (glutamate decarboxylase 1)
- Gad2 (glutamic acid decarboxylase 2)
- Gfpt1 (glutamine fructose-6-phosphate transaminase 1)
- Gfpt2 (glutamine fructose-6-phosphate transaminase 2)
- Gls2 (glutaminase 2 (liver, mitochondrial))
- Gls (glutaminase)
- Glud1 (glutamate dehydrogenase 1)
- Glul (glutamate-ammonia ligase)
- Got1 (glutamic-oxaloacetic transaminase 1, soluble)
- Got2 (glutamatic-oxaloacetic transaminase 2, mitochondrial)
- Gpt2 (glutamic pyruvate transaminase (alanine aminotransferase) 2)
- Il4i1 (interleukin 4 induced 1)
- Il4i1b (interleukin 4 induced 1B)
- Lao1 (L-amino acid oxidase 1)
- Nat8l (N-acetyltransferase 8-like)
- Nit2 (nitrilase family, member 2)
- Ppat (phosphoribosyl pyrophosphate amidotransferase)
- Rimkla (ribosomal modification protein rimK-like family member A)
- Rimklb (ribosomal modification protein rimK-like family member B)

Set: Alanine, aspartate and glutamate metabolism
